Organism: Homo sapiens
Source: Harmonizome dataset DisGeNET Gene-Disease Associations
Set type: disease
Association: gene-disease associations curated from genetic association studies
Measurement: genetic association by data aggregation from genome-wide association and other genetic association studies

Genes (38):
- PLAT (plasminogen activator, tissue type)
- TSHZ1 (teashirt zinc finger homeobox 1)
- FGG (fibrinogen gamma chain)
- F3 (coagulation factor III, tissue factor)
- F9 (coagulation factor IX)
- THBD (thrombomodulin)
- SHBG (sex hormone binding globulin)
- TSLP (thymic stromal lymphopoietin)
- F8 (coagulation factor VIII)
- PROCR (protein C receptor)
- TFPI (tissue factor pathway inhibitor)
- FAM171A1 (family with sequence similarity 171 member A1)
- MTHFR (methylenetetrahydrofolate reductase)
- APOH (apolipoprotein H)
- SERPINC1 (serpin family C member 1)
- PROC (protein C, inactivator of coagulation factors Va and VIIIa)
- EMD (emerin)
- PC (pyruvate carboxylase)
- JAK2 (Janus kinase 2)
- FN1 (fibronectin 1)
- CGA (glycoprotein hormones, alpha polypeptide)
- SERPING1 (serpin family G member 1)
- APC (APC regulator of Wnt signaling pathway)
- COX8A (cytochrome c oxidase subunit 8A)
- ATXN3 (ataxin 3)
- PLG (plasminogen)
- PROS1 (protein S)
- HRG (histidine rich glycoprotein)
- SERPINE1 (serpin family E member 1)
- F10 (coagulation factor X)
- SERPINB2 (serpin family B member 2)
- F2 (coagulation factor II, thrombin)
- SLC19A2 (solute carrier family 19 member 2)
- ACE (angiotensin I converting enzyme)
- HP (haptoglobin)
- F5 (coagulation factor V)
- VWF (von Willebrand factor)
- CPB2 (carboxypeptidase B2)

Gene set: Activated Protein C Resistance
Link: https://www.disgenet.org/browser/0/1/0/C0600433
